Phenotype: female genitalia
Species: Drosophila melanogaster
Database: FlyBase phenotype annotations (phenotypic class, or the anatomical structure affected)
Description: Set of internal and external structures, originating from abdominal segments 8 and 9, that makes up the genital apparatus (McQueen et al., 2022). It develops from the female genital-primordium part of the genital disc (McQueen et al., 2022).
Identifier: FBbt:00004827
Parent terms: is a genitalia; is a female-specific anatomical entity; part of female terminalia
Child terms with annotated genes: oviprovector (9)

Genes whose perturbation gives this phenotype (13):
- Abd-B (Abdominal B): Abd-B<iab8-rv185> PMID:16453854; Abd-B<iab8-rv96> PMID:16453854; Abd-B<iab9-tuh-3> PMID:16453854; 16 more
- ca (claret): ca<89300-1>
- Doa (Darkener of apricot): Doa<unspecified> PMID:9885562; Doa<Dem> PMID:9885562
- dsx (doublesex): dsx<M>; dsx<T>; dsx<43> PMID:10430590; 3 more
- E(z) (Enhancer of zeste): E(z)<Trm> (ventral) PMID:11729158
- exd (extradenticle): exd<EM5> PMID:8582279; exd<1> (somatic clone) PMID:8582279; exd<EM5> (somatic clone) PMID:8582279; 1 more
- hth (homothorax): hth<Meis1-P2> (somatic clone) PMID:11152632
- ix (intersex): ix<1> PMID:7789766; ix<3> PMID:7789766; ix<2> PMID:7789766
- ken (ken and barbie): ken<1> PMID:14518006
- pfy (puffy): pfy<M2.1.36>
- rn (rotund): rn<89386>; rn<89300-2>; rn<921314>; 2 more
- tra (transformer): tra<unspecified> PMID:1907583
- tra2 (transformer 2): tra2<933>; tra2<ts1> (heat sensitive) PMID:28305899; tra2<ts1> (heat sensitive) PMID:1907583; 1 more

Further genes annotated to more specific terms (7):
cos, m, sha, sim, sx, tyn, vir
